FGF1 (Homo sapiens): relations recorded in MSigDB transcription factor motif sets

FGF1 has its expression controlled by JUN; MAFG; NFE2L1; NFE2L2; REL; RELA; REPIN1; TCF3.